Set: COPS8
Species: Homo sapiens
Database: Enrichr library BioPlex 2017
Set type: proteins that physically interact with the named protein or belong to its complex
Resource: http://bioplex.hms.harvard.edu/

Genes (24):
APPBP2, BMX, BTBD1, BTBD2, COPS2, COPS3, COPS4, COPS5, COPS6, COPS7A, COPS7B, CRBN, CUL2, CUL4A, CUL4B, DCAF1, DCAF11, DCAF4, DDB2, DTL, FEM1B, GPS1, LRR1, RNF138
